Organism: Schizosaccharomyces pombe
Source: PomBase single-locus phenotype annotations

Genes whose perturbation gives this phenotype (1):
- pds5 (sister chromatid cohesion factor Pds5): pds5-1 (disruption, Not assayed or wild type, cell growth assay) PMID:11598020

Further genes annotated to more specific terms (2):
aal1, rpl1901

Phenotype: loss of viability following cell cycle arrest at mitotic G2/M phase transition
A cell population phenotype in which a smaller than normal proportion of cells in the population remains viable after arrest at the mitotic G2/M phase transition of the mitotic cell cycle.
Identifier: FYPO:0006522
Synonyms: decreased viability following cell cycle arrest in mitotic G2 phase; loss of cell population viability following cell cycle arrest at mitotic G2/M phase transition; loss of viability following mitotic G2/M arrest
Parent terms: is a abnormal phenotype; is a cell population viability
Child terms with annotated genes: loss of viability in stationary phase following entry from mitotic G2 phase (3)
